Disease: multiple synostoses syndrome
Species: Danio rerio
Database: Alliance of Genome Resources disease annotations
Description: A dysostosis that is characterized by characterized by multiple joint fusions, usually commencing in the hands, conductive deafness, and characteristic facial features, including a broad, tubular-shaped nose and a thin upper vermilion.
Identifier: DOID:0050794
Parent terms: is a autosomal dominant disease; is a synostosis; is a syndrome
Child terms with annotated genes: multiple synostoses syndrome 1 (3); multiple synostoses syndrome 2 (1); multiple synostoses syndrome 3 (1); multiple synostoses syndrome 4 (2)
Evidence codes: IEA electronic annotation

Associated genes (2):
- fgf9 (fibroblast growth factor 9): implicated via orthology, IEA based on Fgf9 (Mmu)
- gdf5 (growth differentiation factor 5): implicated via orthology, IEA based on Gdf5 (Mmu)

Further genes annotated to more specific terms (4):
nog3 nog1 gdf6a gdf6b
